Disease: Sex Differentiation Disorders
Species: Homo sapiens
Database: DisGeNET, curated associations
UMLS: C2930619
Class: Disease or Syndrome

Associated genes (5):
- HSD17B3 (hydroxysteroid 17-beta dehydrogenase 3): score 0.35; CTD; 1 papers
- AKR1C1 (aldo-keto reductase family 1 member C1): score 0.30; CTD; 1 papers
- AKR1C2 (aldo-keto reductase family 1 member C2): score 0.30; CTD; 1 papers
- LHCGR (luteinizing hormone/choriogonadotropin receptor): score 0.30; CTD; 1 papers
- AKR1C3 (aldo-keto reductase family 1 member C3): score 0.30; CTD; 1 papers
